autosomal recessive osteopetrosis 5
Xenopus laevis, Alliance of Genome Resources disease annotations

An osteopetrosis characterized by autosomal recessive inheritance that has material basis in mutation in the OSTM1 gene on chromosome 6q21.

Identifier: DOID:0110939
Synonyms: infantile malignant osteopetrosis 3; OPTB5; OSTM1-RELATED CONDITION
Parent terms: is a autosomal recessive disease; is a osteopetrosis
Evidence codes: IEA electronic annotation

Associated genes (2):
- ostm1.S (osteopetrosis associated transmembrane protein 1 S homeolog): implicated via orthology, IEA based on OSTM1 (Hsa)
- ostm1.L (osteopetrosis associated transmembrane protein 1 L homeolog): implicated via orthology, IEA based on OSTM1 (Hsa)
